LTBP3
Homo sapiens, miEAA, NPInter mature

microRNAs (66):
hsa-miR-760, hsa-miR-200a-5p, hsa-miR-422a, hsa-miR-28-3p, hsa-miR-520a-5p, hsa-miR-328-3p, hsa-miR-615-3p, hsa-miR-373-3p, hsa-miR-135b-5p, hsa-miR-378c, hsa-miR-708-3p, hsa-miR-139-3p, hsa-miR-485-3p, hsa-miR-149-3p, hsa-miR-29b-2-5p, hsa-miR-520b-3p, hsa-miR-520d-5p, hsa-miR-1249-3p, hsa-miR-302a-3p, hsa-miR-20b-3p, hsa-miR-876-5p, hsa-miR-3064-3p, hsa-miR-378h, hsa-miR-3681-3p, hsa-miR-6504-3p,
hsa-miR-532-3p, hsa-miR-106a-3p, hsa-miR-376c-3p, hsa-miR-378d, hsa-miR-502-5p, hsa-miR-378a-5p, hsa-miR-526b-3p, hsa-miR-670-5p, hsa-miR-93-3p, hsa-miR-331-3p, hsa-miR-519d-3p, hsa-miR-520f-3p, hsa-miR-216a-3p, hsa-miR-302e, hsa-miR-204-3p, hsa-miR-378b, hsa-miR-520e-3p, hsa-miR-372-3p, hsa-miR-1271-3p, hsa-miR-302b-3p, hsa-miR-452-3p, hsa-miR-29a-5p, hsa-miR-3167, hsa-miR-378i, hsa-miR-892c-3p,
hsa-miR-141-3p, hsa-miR-378f, hsa-miR-302d-3p, hsa-miR-106b-3p, hsa-miR-4735-5p, hsa-miR-423-5p, hsa-miR-3139, hsa-miR-378e, hsa-miR-211-3p, hsa-miR-196b-3p, hsa-miR-520c-3p, hsa-miR-362-5p, hsa-miR-4676-3p, hsa-miR-744-3p, hsa-miR-219a-5p, hsa-miR-6884-5p
